HP_ENLARGED_CISTERNA_MAGNA
Homo sapiens, MSigDB 2026.2.Hs, Human Phenotype Ontology

Enlarged cisterna magna. Increase in size of the cisterna magna, one of three principal openings in the subarachnoid space between the arachnoid and pia mater, located between the cerebellum and the dorsal surface of the medulla oblongata. [https://orcid.org/0000-0002-0736-9199]

Exact source: HP:0002280

Members (78):
- ACADVL (acyl-CoA dehydrogenase very long chain)
- AFF3 (ALF transcription elongation factor 3)
- AHDC1 (AT-hook DNA binding motif containing 1)
- ALDH18A1 (aldehyde dehydrogenase 18 family member A1)
- ALDH7A1 (aldehyde dehydrogenase 7 family member A1)
- AMOTL1 (angiomotin like 1)
- APC2 (APC regulator of Wnt signaling pathway 2)
- BANF1 (barrier to autointegration nuclear assembly factor 1)
- BORCS8 (BLOC-1 related complex subunit 8)
- BRF1 (BRF1 general transcription factor IIIB subunit)
- CDH2 (cadherin 2)
- CLP1 (cleavage factor polyribonucleotide kinase subunit 1)
- CNOT3 (CCR4-NOT transcription complex subunit 3)
- COG1 (component of oligomeric golgi complex 1)
- CPLANE1 (ciliogenesis and planar polarity effector complex subunit 1)
- CSF1R (colony stimulating factor 1 receptor)
- CSPP1 (centrosome and spindle pole associated protein 1)
- CTU2 (cytosolic thiouridylase subunit 2)
- DPH5 (diphthamide biosynthesis 5)
- DYRK1A (dual specificity tyrosine phosphorylation regulated kinase 1A)
- EBF3 (EBF transcription factor 3)
- EDEM3 (ER degradation enhancing alpha-mannosidase like protein 3)
- EIF4A2 (eukaryotic translation initiation factor 4A2)
- EXOSC8 (exosome component 8)
- FBXL4 (F-box and leucine rich repeat protein 4)
- FBXO28 (F-box protein 28)
- FDXR (ferredoxin reductase)
- FLNB (filamin B)
- FOXC1 (forkhead box C1)
- GTF3C3 (general transcription factor IIIC subunit 3)
- IL6ST (interleukin 6 cytokine family signal transducer)
- INPP4A (inositol polyphosphate-4-phosphatase type I A)
- KATNB1 (katanin regulatory subunit B1)
- KIAA0586 (KIAA0586)
- MAN2B1 (mannosidase alpha class 2B member 1)
- MAPKAPK5 (MAPK activated protein kinase 5)
- MDGA2 (MAM domain containing glycosylphosphatidylinositol anchor 2)
- NAV3 (neuron navigator 3)
- NDUFC2 (NADH:ubiquinone oxidoreductase subunit C2)
- NEK8 (NIMA related kinase 8)
- NFU1 (NFU1 iron-sulfur cluster scaffold)
- NSD1 (nuclear receptor binding SET domain protein 1)
- OFD1 (OFD1 centriole and centriolar satellite protein)
- OPHN1 (oligophrenin 1)
- PACS2 (phosphofurin acidic cluster sorting protein 2)
- PI4K2A (phosphatidylinositol 4-kinase type 2 alpha)
- PIGU (phosphatidylinositol glycan anchor biosynthesis class U)
- PITX1 (paired like homeodomain 1)
- PLCH1 (phospholipase C eta 1)
- PLPBP (pyridoxal phosphate binding protein)
- PMM2 (phosphomannomutase 2)
- PMPCA (peptidase, mitochondrial processing subunit alpha)
- POGZ (pogo transposable element derived with ZNF domain)
- POLR2A (RNA polymerase II subunit A)
- POMK (protein O-mannose kinase)
- POMT1 (protein O-mannosyltransferase 1)
- PPP2R5C (protein phosphatase 2 regulatory subunit B'gamma)
- PRX (periaxin)
- PTBP1 (polypyrimidine tract binding protein 1)
- RAB18 (RAB18, member RAS oncogene family)
- RAC1 (Rac family small GTPase 1)
- RCC1 (regulator of chromosome condensation 1)
- RNU12 (RNA, U12 small nuclear)
- RNU4-2 (RNA, U4 small nuclear 2)
- RNU5B-1 (RNA, U5B small nuclear 1)
- RPS6KC1 (ribosomal protein S6 kinase C1)
- SH2B1 (SH2B adaptor protein 1)
- SH3PXD2B (SH3 and PX domains 2B)
- SLC31A1 (solute carrier family 31 member 1)
- SLC35A2 (solute carrier family 35 member A2)
- SLC5A6 (solute carrier family 5 member 6)
- SRPK3 (SRSF protein kinase 3)
- SUFU (SUFU negative regulator of hedgehog signaling)
- TBCK (TBC1 domain containing kinase)
- TIMMDC1 (translocase of inner mitochondrial membrane domain containing 1)
- VPS51 (VPS51 subunit of GARP complex)
- VRK1 (VRK serine/threonine kinase 1)
- ZFX (zinc finger protein X-linked)
